# Naive B cell, Intestine

Organism: Homo sapiens
Source: CellMarker 2.0
Tissue: Intestine
Condition: normal

Marker genes (1):
- FCER2 (Fc epsilon receptor II): experiment (PMID 32603654)

Cell Ontology: CL:0000788
Papers: Molecular Pathways of Colon Inflammation Induced by Cancer Immunotherapy. Cell 2020 (PMID 32603654)
